Organism: Homo sapiens
Source: Rat Genome Database disease ontology annotations
Evidence codes: IAGP association of genotype and phenotype

Genes annotated directly (1):
- CTR9 (CTR9 component of Paf1/RNA polymerase II complex): IAGP from ClinVar PMID:25741868

Further genes annotated to more specific terms (4):
H19, POU6F2, REST, TRIM28

Disease: hereditary Wilms' tumor
A nephroblastoma that results in either bilateral disease or a family history of Wilms' tumour.
Identifier: DOID:5183
Synonyms: hereditary Wilms' tumour; WT1
Parent terms: is a nephroblastoma
Child terms with annotated genes: Wilms Tumor 5 (1); Wilms Tumor 6 (1); Wilms Tumor 2 (1); Wilms Tumor 7 (1)
